# NLRP3 inflammasome complex assembly

Organism: Canis lupus familiaris
Source: Gene Ontology annotations
Aspect: biological process
Evidence codes: IEA electronic annotation

The aggregation, arrangement and bonding together of a set of components to form the NLRP3 inflammasome complex, occurring at the level of an individual cell.

Genes annotated directly (1):
- PYCARD (PYD and CARD domain containing): involved in, IEA

Identifier: GO:0044546
Synonyms: NALP3 inflammasome complex assembly
Parent terms: is a canonical inflammasome complex assembly
